Organism: Candida parapsilosis CDC317
Source: Gene Ontology annotations
Aspect: biological process
Evidence codes: IEA electronic annotation

Genes annotated directly: acts upstream of or within, IEA (5):
- CPAR2_109360 (DNA-directed RNA polymerase II subunit RPB2)
- CPAR2_601400 (deubiquitination module subunit)
- HSP90 (Hsp90 family chaperone)
- POL2 (DNA polymerase epsilon catalytic subunit)
- YDJ1 (type I HSP40 co-chaperone)

GO term: regulatory ncRNA-mediated heterochromatin formation
A heterochromatin formation-based gene silencing process mediated by a regulatory non-coding RNA molecule that occur before the beginning of trancription.
Identifier: GO:0031048
Synonyms: ncRNA-mediated heterochromatin formation; RNA interference-like chromatin silencing; RNA-dependent heterochromatin formation; RNA-mediated chromatin silencing; RNA-mediated transcriptional silencing; RNAi-directed chromatin silencing
Parent terms: is a regulatory ncRNA-mediated gene silencing; is a heterochromatin formation
